PD086063
Homo sapiens, Probes & Drugs

Targets (5):
- ST14 (ST14 transmembrane serine protease matriptase): biochemical pActivity 8.74
- PLG (plasminogen): biochemical pActivity 5.3
- PLAU (plasminogen activator, urokinase): biochemical pActivity 5.77
- F2 (coagulation factor II, thrombin): biochemical pActivity 5.22
- F10 (coagulation factor X): biochemical pActivity 5.02
